Structure: lymph node germinal center
Species: Mus musculus
Database: Alliance of Genome Resources curated wild-type expression
Identifier: EMAPA:35528
Parent terms: part of lymph node secondary follicle
Aspect: anatomical structure

Genes expressed here (1):
- Ms4a3 (membrane-spanning 4-domains, subfamily A, member 3): (TS28, immunohistochemistry) PMID:15704002
